Gene set: COLO680N
Species: Homo sapiens
Database: Harmonizome dataset CCLE Cell Line Gene Mutation Profiles
Description: disease: carcinoma, squamous cell (Cell Line Ontology, CLO_0002573)
Set type: cell line
Association: gene-cell line associations by mutation of gene in cell line
Measurement: gene mutation by hybrid capture sequencing

Genes (106):
- MAP2K6 (mitogen-activated protein kinase kinase 6)
- FSCB (fibrous sheath CABYR binding protein)
- FLNA (filamin A)
- EDN1 (endothelin 1)
- MLLT3 (MLLT3 super elongation complex subunit)
- AAK1 (AP2 associated kinase 1)
- PDGFRA (platelet derived growth factor receptor alpha)
- AKAP6 (A-kinase anchoring protein 6)
- GRIA3 (glutamate ionotropic receptor AMPA type subunit 3)
- MLLT6 (MLLT6, PHD finger containing)
- EPHA6 (EPH receptor A6)
- PDE4DIP (phosphodiesterase 4D interacting protein)
- AFDN (afadin, adherens junction formation factor)
- KAT6B (lysine acetyltransferase 6B)
- ATM (ATM serine/threonine kinase)
- VEGFC (vascular endothelial growth factor C)
- MAML3 (mastermind like transcriptional coactivator 3)
- NCAM1 (neural cell adhesion molecule 1)
- ADAM28 (ADAM metallopeptidase domain 28)
- CHD9 (chromodomain helicase DNA binding protein 9)
- BMPR1A (bone morphogenetic protein receptor type 1A)
- PIK3R4 (phosphoinositide-3-kinase regulatory subunit 4)
- MSH3 (mutS homolog 3)
- POU5F1B (POU class 5 homeobox 1B)
- FAAP20 (FA core complex associated protein 20)
- RBL1 (RB transcriptional corepressor like 1)
- RPS6KL1 (ribosomal protein S6 kinase like 1)
- COL3A1 (collagen type III alpha 1 chain)
- ITPR2 (inositol 1,4,5-trisphosphate receptor type 2)
- TP53 (tumor protein p53)
- TP63 (tumor protein p63)
- JAZF1 (JAZF zinc finger 1)
- CTBP2 (C-terminal binding protein 2)
- BCR (BCR activator of RhoGEF and GTPase)
- SPEN (spen family transcriptional repressor)
- VPS13B (vacuolar protein sorting 13 homolog B)
- NPR1 (natriuretic peptide receptor 1)
- GRB2 (growth factor receptor bound protein 2)
- BMP4 (bone morphogenetic protein 4)
- TGFB2 (transforming growth factor beta 2)
- ETV1 (ETS variant transcription factor 1)
- TMEM123 (transmembrane protein 123)
- PMS1 (PMS1 homolog 1, mismatch repair system component)
- PTPN11 (protein tyrosine phosphatase non-receptor type 11)
- PIK3C2G (phosphatidylinositol-4-phosphate 3-kinase catalytic subunit type 2 gamma)
- UBR5 (ubiquitin protein ligase E3 component n-recognin 5)
- RPTOR (regulatory associated protein of MTOR complex 1)
- FN1 (fibronectin 1)
- ADAM17 (ADAM metallopeptidase domain 17)
- GUCY2F (guanylate cyclase 2F, retinal)
- PRKCI (protein kinase C iota)
- PGR (progesterone receptor)
- CDK13 (cyclin dependent kinase 13)
- AKAP12 (A-kinase anchoring protein 12)
- ADAMTS18 (ADAM metallopeptidase with thrombospondin type 1 motif 18)
- CLTCL1 (clathrin heavy chain like 1)
- REM1 (RRAD and GEM like GTPase 1)
- ILK (integrin linked kinase)
- NR1H2 (nuclear receptor subfamily 1 group H member 2)
- TTN (titin)
- CSF3R (colony stimulating factor 3 receptor)
- EPHB2 (EPH receptor B2)
- CNTN6 (contactin 6)
- PATZ1 (POZ/BTB and AT hook containing zinc finger 1)
- CDC5L (cell division cycle 5 like)
- HIF1A (hypoxia inducible factor 1 subunit alpha)
- MAP3K1 (mitogen-activated protein kinase kinase kinase 1)
- TRIM33 (tripartite motif containing 33)
- AKAP9 (A-kinase anchoring protein 9)
- NCOA3 (nuclear receptor coactivator 3)
- MYO3B (myosin IIIB)
- PRKD3 (protein kinase D3)
- CHD1 (chromodomain helicase DNA binding protein 1)
- OBSCN (obscurin, cytoskeletal calmodulin and titin-interacting RhoGEF)
- MYH10 (myosin heavy chain 10)
- RANBP17 (RAN binding protein 17)
- ABCC3 (ATP binding cassette subfamily C member 3)
- ROBO1 (roundabout guidance receptor 1)
- HIPK4 (homeodomain interacting protein kinase 4)
- TNNI3K (TNNI3 interacting kinase)
- DST (dystonin)
- PRKDC (protein kinase, DNA-activated, catalytic subunit)
- TEX14 (testis expressed 14, intercellular bridge forming factor)
- ECM1 (extracellular matrix protein 1)
- MYT1 (myelin transcription factor 1)
- GUCY2C (guanylate cyclase 2C)
- BRD2 (bromodomain containing 2)
- MAP3K20 (mitogen-activated protein kinase kinase kinase 20)
- ADAM12 (ADAM metallopeptidase domain 12)
- MAPKBP1 (mitogen-activated protein kinase binding protein 1)
- PCDH15 (protocadherin related 15)
- RBPJ (recombination signal binding protein for immunoglobulin kappa J region)
- PDK4 (pyruvate dehydrogenase kinase 4)
- PLK2 (polo like kinase 2)
- STK31 (serine/threonine kinase 31)
- CARD10 (caspase recruitment domain family member 10)
- CACNA1F (calcium voltage-gated channel subunit alpha1 F)
- CACNB2 (calcium voltage-gated channel auxiliary subunit beta 2)
- MIEN1 (migration and invasion enhancer 1)
- INPP4B (inositol polyphosphate-4-phosphatase type II B)
- TNFRSF1A (TNF receptor superfamily member 1A)
- HECW1 (HECT, C2 and WW domain containing E3 ubiquitin protein ligase 1)
- MAMDC4 (MAM domain containing 4)
- PAX3 (paired box 3)
- LRP2 (LDL receptor related protein 2)
- ESR2 (estrogen receptor 2)
